Organism: Homo sapiens
Source: Gene Ontology annotations
Aspect: cellular component
Evidence codes: IBA biological aspect of ancestor; IDA direct assay; IEA electronic annotation; IPI physical interaction

Genes annotated directly (2):
- AFG3L2 (AFG3 like matrix AAA peptidase subunit 2): part of, IDA PMID:19748354; IDA PMID:28396416; IDA PMID:31327635; IPI PMID:31327635; 2 more
- SPG7 (SPG7 matrix AAA peptidase subunit, paraplegin): part of, IDA PMID:28396416; IPI PMID:31327635; IBA; IEA

GO term: m-AAA complex
Protease complex of the mitochondrial inner membrane that is involved in mitochondrial protein turnover and in processing of proteins imported into mitochondria.
Identifier: GO:0005745
Parent terms: is a inner mitochondrial membrane protein complex; is a peptidase complex
